Organism: Mus musculus
Source: Gene Ontology annotations
Aspect: biological process
Evidence codes: ISO sequence orthology

Genes annotated directly (1):
- Rraga (Ras-related GTP binding A): acts upstream of or within, ISO

GO term: regulation of cytolysis
Any process that modulates the frequency, rate or extent of the rupture of cell membranes and the loss of cytoplasm.
Identifier: GO:0042268
Parent terms: is a regulation of cellular process
Regulates: regulates cytolysis
